NONHSAG033893
Homo sapiens, miEAA, NPInter mature

microRNAs (9):
hsa-miR-454-3p, hsa-miR-301a-3p, hsa-miR-19b-1-5p, hsa-miR-301b-3p, hsa-miR-130a-3p, hsa-miR-4295, hsa-miR-652-3p, hsa-miR-130b-3p, hsa-miR-3666
